Organism: Homo sapiens
Source: Gene Ontology annotations
Aspect: molecular function
Evidence codes: IEA electronic annotation

Genes annotated directly (1):
- RNGTT (RNA guanylyltransferase and 5'-phosphatase): enables, IEA

GO term: mRNA 5'-triphosphate monophosphatase activity
A 5'-end triphospho-[mRNA] + H2O = a 5'-end diphospho-[mRNA] + H+ + phosphate.
Identifier: GO:0140818
Synonyms: mRNA 5'-phosphatase activity
Parent terms: is a polynucleotide 5'-phosphatase activity; is a pyrophosphatase activity; is a catalytic activity, acting on RNA
